KMS-12-BM
Homo sapiens, Harmonizome dataset COSMIC Cell Line Gene Mutation Profiles

cell line derived from haematopoietic_and_lymphoid_tissue (Cancer Cell Line Encyclopedia)

Set type: cell line
Association: gene-cell line associations by mutation of gene in cell line
Measurement: gene mutation by data aggregation

Genes (579):
MTCL1, TRIM71, LCN12, DPP8, NLRP7, CNTNAP3, LGSN, ANO1, SF1, DSG4, ZNF749, IL18RAP, CDYL2, SLC44A1, FBN3, ZC3H3, MUC3B, TOR2A, KCNT2, IGHMBP2, TUT1, ABCE1, CDKN2AIP, FRMPD2, SPATA31D4,
IL16, CLCN1, TOPBP1, EIF4G3, GABRG3, NUAK1, SNRK, SLC35E3, CNTNAP5, TRIM56, CENPF, SGSM3, ATP6AP1L, STAT6, SEMA6D, GRID2, CLEC17A, CSMD3, CCDC88A, DNAH8, APBA2, FANCA, CLIC2, HRNR, ALDH8A1,
SLC27A5, PAX6, ARHGDIB, RASGRF1, OPHN1, KMT2E, ANKRD36C, SETD5, FECH, RYR3, ANKH, OR51Q1, SLC38A6, PPP6R1, STX10, TRIM16, TMPRSS7, TNC, ABCA13, NEFH, COL14A1, CABIN1, AQP7, PTPRK, COL7A1,
FSD2, SLC2A3, SLC19A3, SCLY, DNAJC7, BRINP2, KIRREL1, CFAP44, ADAT1, MNDA, ATP2A1, KRI1, ST8SIA2, TRIM49B, FER1L6, HLA-C, RIMBP2, APOBEC2, FLRT1, SERPINA5, KDM5A, GRK4, MAPK4, LNX1, MLPH,
FAM47C, FAM135B, RYR2, LCLAT1, TRPM7, VPS72, NEK3, TMEM59, ICOS, EPHA3, PLA2G2F, NEMP2, HSPD1, OR10K2, SLC25A13, CCDC157, FANCD2, NYNRIN, KLHL32, DNAH17, STAG3, PCSK5, INPP4A, AGBL1, KCNK16,
PRDM5, MYO9B, BTBD8, MAGI2, PUM3, KARS1, RPAP1, PCDH15, INTS6, COL26A1, ZNF486, TECPR1, OLFM3, PCNX1, POMT1, SYTL3, AMDHD1, KRTAP5-10, CD274, CCDC80, SVOPL, CD1A, HMCN1, ACSM2A, EEF1D,
TUBB6, CCDC102B, IGSF9B, MUC6, TOP2A, MUC3A, SPATA31D1, HLA-DRB5, ZBTB7A, KIF26B, FMO5, USP34, GAD1, ADGRL4, LARGE1, LPAR3, WDFY4, RPP40, DLG4, TCL1B, GPR65, BPTF, OR4M2, MAP2, SEPHS2,
NPC1L1, CEP78, ACRV1, ARHGAP42, PHRF1, PARP2, CLIC3, DNAH1, KRTAP10-11, PVALB, XPA, SCN3B, ZNF507, LRRC10, DNAH12, SERINC1, CDT1, ZAP70, AOX1, MDH1B, SLC9C2, CACNA1A, NRXN1, COL9A3, KTN1,
QSOX2, ZNF276, CALCR, CDH16, DMXL2, MAP9, ULK1, COL18A1, REXO4, DISP2, VPS29, IFNB1, PRDM15, PLEKHB2, AHNAK2, RNLS, MUC19, CEACAM6, TAS1R2, ASL, NBPF9, VPS35, ESM1, ARFGEF3, ATN1,
ING1, CTBS, CDKN2C, IRAK3, PCDHB16, KRT73, GCN1, GPX8, XYLT2, LPIN3, CACNA1B, TCP11, PCM1, SLC52A2, DEFB135, BTBD17, CENPC, CCDC148, ADAMTS9, ANXA5, ERBB2, SMARCA4, LSM14A, EPRS1, PSD4,
RPS26, NCEH1, DDX11, PAPPA2, FAHD2A, AP4E1, SCG5, CR1L, ELOA2, SPATA16, SORCS1, HOXC8, SPRYD3, LRRIQ3, ZSCAN23, POTEJ, GGA3, KYAT1, MUC17, SIX3, ZNF382, ITSN1, SHC4, QSOX1, GGA2,
SPTBN4, OASL, DNMBP, CASC3, SH3D19, MACROH2A2, CDH6, BRD8, SYPL1, LUZP1, NSUN5, QSER1, ABCB6, DDX27, IL17RB, GPT, DST, RFX7, PCLO, KIF27, GPI, TRAM1, DYSF, IFNL1, PTPRQ,
GAB3, COX11, GALNT13, MYORG, RBM19, HKDC1, ANKRD30BL, ABTB3, TRAK2, ZFYVE26, BRAP, PLCL2, ARAP2, SLC9B1, TRERF1, ZNF416, LMCD1, DNAJA1P5, ITSN2, VPS13A, TBK1, GON4L, DAPK1, TTC31, FAT3,
SCARB2, UTP6, OC90, SPTY2D1, ZNF701, RND3, MAPRE1, NLRP5, USH2A, PCNP, ABTB1, SEC62, GRB10, IRF5, PDYN, SEPTIN14, CFTR, CTSF, SYNGAP1, PLCZ1, HSF1, LYPLA2, MED28, HCAR1, HOOK3,
SASH1, PLB1, CFAP251, DEPDC1, GUCY2C, CELSR2, KCNQ1, SERPINA1, LONP1, NTN5, UGT2A1, ARHGEF1, BLM, RDH16, NOL8, ATR, LMNA, ADCY3, TNIP3, DNAJC16, EIF5, GREB1, FOLH1B, PRKAG2, PPP1R18,
ATRNL1, OSBPL3, ZNF85, PPP1R26, MATN2, POTEI, DNAAF5, STAG2, OR52L1, PAGE1, CC2D2A, DNAH14, NYAP2, PGAP6, DMAC2, TP53, RPH3A, VIRMA, PLEC, SEMA3C, FBXW5, OR2A5, FDX2, LYN, SCN8A,
MYH15, KRT32, NOTCH1, RAI14, CCT4, MME, APLP1, RUFY1, FAM111B, CTC1, HEPHL1, RNASE7, RAB8A, NSA2, ACTL7B, OLFML2A, SEC61A1, CDK13, ITGA5, LTN1, CEP19, PKD1L1, NOX5, DOCK3, KRT12,
ANAPC2, LRCH2, ACSM2B, LMBR1, SNTG2, DSCAML1, LCN9, MACF1, PRUNE2, USP25, CD40, TNFRSF8, KANK1, GZMA, TRIP11, FCGR3B, ZNF181, UQCRC1, GFOD1, NCR2, EPHB3, OR9Q2, MROH2B, TBC1D1, ACIN1,
FAT4, UNC13A, ZNF528, MAPK8IP3, CERS3, RECQL4, RYR1, ZC3H12D, FANCM, DOCK8, SEC16A, RBAK, INPPL1, ZFR, NBPF10, UBR1, COPG2, NAALADL2, KLRG2, TAF1L, PRG3, ADGRG7, TRPM8, TRIM64B, EMB,
IL27RA, RAPGEF4, COCH, TINAG, CD200R1L, FSIP2, ADGRD1, COL20A1, SLC5A6, IL2RB, KRT6C, ENDOU, ERC2, CLEC2D, KIAA1671, SYNE1, CUX1, CFAP45, FAM120B, POLE, DIDO1, SPHK1, MAST2, SMARCAL1, CASK,
ENOSF1, SLC22A1, TRIM3, CYP2A6, WASHC5, FAM187A, ADAMTS18, ZIK1, TOP1MT, ENTREP3, ZNF462, NUF2, CRYBG3, ASB15, MAP10, BMP2K, SLC13A3, FAM27E5, PKP2, ZNF154, CUL2, SHANK3, PAXBP1, ARHGAP31, NUP54,
PPP2R3A, NOC4L, DDX6, TG, JAG2, RAD21, NBEAL1, NOXO1, CMPK1, S1PR5, DNAAF10, ARHGAP12, EVC2, TSPAN31, UGGT1, SCYL2, OR51E1, IRX1, THAP7, LRRC53, BPHL, ARMCX4, ABCB5, STK11IP, OR2T12,
MTMR8, TIMMDC1, SESN1, NSMAF, PLP1, IBA57, TTC6, NDUFA6, PRAMEF1, TBXAS1, STAB2, NTF4, ACSF3, HTR6, LTB, MRPS9, ZNF273, CCT7, ATP11A, IRF2, DAB2, STXBP5L, CRTC2, BTN3A3, GRIK5,
GBA1, BIRC6, PRKAA2, SLC26A7
